Set: Keratoconus
Species: Homo sapiens
Database: Harmonizome dataset DISEASES Text-mining Gene-Disease Association Evidence Scores 2025
Description: A corneal disease characterized by structural changes within the cornea causing it to thin and change, leading to a protruding conical shape. (Human Disease Ontology, DOID_10126)
Set type: disease
Association: gene-disease associations from automated text-mining of biomedical literature
Measurement: association by text-mining

Genes (456):
VSX1, ZNF469, KERA, COL8A2, COL5A1, DOCK9, TGFBI, KRT3, SLC4A11, FNDC3B, RAB3GAP1, KRT12, MPDZ, PRDM5, LUM, COL4A4, AIPL1, COL4A3, LNX1, LOX, MMP9, LCN1, CHST6, LTF, GUCY2D,
ALDH3A1, DCN, IPO5, LACRT, PIP, SOD1, TGFB1, COL8A1, MMP1, RPE65, COL6A1, TIMP1, RDH12, IL6, ELN, CHKA, WNT10A, BANP, TGFB2, FN1, RPGRIP1, CEP290, IL1A, COL12A1, LOXHD1,
FBN1, IL1B, SPATA7, OGN, PAX6, INPPL1, MMP2, LYZL1, ZEB1, NFIB, MMP3, COL1A1, LCA5, HEYL, TNF, BGN, COL4A1, STON2, TGFB3, RXRA, IBTK, TULP1, CST4, SCGB1D1, AXL,
NGF, TIMP3, COL4A2, FMOD, CRX, SCGB2A1, AGBL1, FOXO1, LOXL1, PRR4, COL5A2, AKAP13, LYZ, AZGP1, HSPG2, HGF, PBK, SFRP1, COL6A2, CXCL8, CTSB, AQP5, MMP13, EML6, ANGPTL7,
EGF, CTSS, IMPDH1, FGF2, RNF113B, GLT8D2, ZC3H11B, ITGB4, LCN12, PPIP5K2, KRT15, RD3, IQCB1, LOXL3, MMP10, IL17A, FBN2, SLC2A10, STK24, TF, LRRK1, LRAT, COL1A2, NID2, MYOC,
PITX2, ADAMTS17, CST1, IL10, RPGR, COL3A1, LYPD2, ADAMTS2, ENO1, COL6A3, IFNG, GSN, IL13, UBIAD1, ALB, MAP3K19, SMIM10, OPTC, IL4, PROB1, COL18A1, TJP1, FOXC1, TIMP2, GPHA2,
OVOL2, PGBD2, THBS1, GAPDH, TKTL2, LINC02893, TKT, CTSF, RHO, NMNAT1, NID1, KRT77, IL1RN, TAC1, KIF26B, IMMP2L, UPK3BL1, KRT14, LOXL4, S100A2, ABCA6, TKTL1, ZNF496, IMPG2, ADAMTS8,
SMAD7, SMAD9, KCNJ13, CWC27, COL4A5, ADAMTS6, KRT78, FOXE3, PEPD, PRSS56, ADAMTS4, DTHD1, ATP1B1, LRRN1, S100A4, PLOD1, FGF7, VKORC1L1, KRT82, ABCA4, FKBP14, ANAPC1, LCNL1, LTBP2, ANGPTL5,
FLG, SIX6, TMEM248, SLC39A13, IL5, CFH, MMP7, CCL5, INS, VSX2, SCIN, CD4, KANK4, SMAD6, RAB11FIP4, ZNF644, FAM50A, SMAD3, LRCH4, NYX, ADAMTS7, FBLN1, FLG2, TGFBR1, KRABD1,
MMP14, ARMS2, WDR36, IRX6, B3GALT6, LIG3, CD34, CNNM4, COL2A1, PIKFYVE, COL5A3, OTOP2, COL11A1, VCAN, DCAF17, ICAM1, ZNF676, LOXL2, B3GNT7, CAST, GALNT14, USH2A, TNXB, PRR27, GJA1,
RDH5, GATD1, CABP4, CHST14, FARP1, S100A6, KRT4, PTGDS, ERMP1, MAF, SCO2, IGF1, ZIC5, FGF13, ACTB, MYOF, CNTF, ABCB5, ZIC2, CTNNB1, IL2, FZD7, IFT38, CYLC2, FBLN5,
TNFAIP6, PRELP, PRPH2, OR10Q1, PLLP, AKT1, BLID, SOD2, WNT7B, KRT13, HDHD2, ADAMTS10, SRBD1, COL27A1, SDR42E1, NR2E3, KIF21A, BMP7, CYP1B1, BMP4, ACTA2, COL6A5, IRX3, MTOR, MIP,
B4GALT7, LCE2C, JUN, TACSTD2, ATOH7, LAMA3, SLC25A22, MAMDC2, PLG, SMAD2, A2M, CRYGS, IFT140, TUBA3D, GPX3, LAMA4, ADH1B, GPX2, MUC5AC, GAN, KRT5, NPIPB12, ZG16B, CCL2, COL15A1,
FGF9, ASPH, MMP8, TMCO1, NDUFAF6, B3GLCT, LMX1B, KRT16, CLU, EFNA5, CCN2, MERTK, RASGRF1, FGF20, HKDC1, POLG, COL9A3, FGF4, GPX6, GPX5, GPX8, COL4A6, CDH17, FASLG, PRL,
GPX7, SPARC, SERPINI2, THBS2, PTPRC, HLA-A, PXDN, RADIL, NUB1, VPS37C, ABCG2, LTA, NPIPB5, FGF16, RLBP1, FGF10, CST2, CRYAA, TMEM263, TGFBR2, CRB2, VPS37D, FGF5, FGF18, PXDNL,
KRT33A, CCT2, FGF22, NGFR, SERPINA1, NOX4, KRT6A, FGF6, C4BPA, CHSY1, TCF20, IRF2BPL, CDC42, YY1AP1, NPIPB13, FGF17, ADH1A, SMPD4, FGF8, UBAP1, GDF6, SERPINF1, ANXA8L1, B2M, FGF3,
COL17A1, ASB10, OPTN, CTSH, LTBP3, MINAR1, TMSB4X, SULT1C3, AQP12A, CTSK, DNAJA4, PRPF31, LAMA1, PNPLA2, KCNJ18, BSG, GAS7, VTN, SLC35E2B, CORT, ZNF765, DBNDD1, PDE6G, PIGR, SULT1B1,
LAMC1, ALDH1A1, CDH2, EMP3, TMEM123, SULT1C4, BMP3, TRANK1, SHISA6, ANXA1, DRAM1, IL17B, CD63, ITGA9, DUXA, CNGB3, BDNF, FRZB, CDH1, ZNF133, DICER1, CD44, P4HA2, POU6F2, KCND3,
NTRK1, OTX2, CTSG, BMP1, KRT84, THBS4
